Organism: Mus musculus
Source: Gene Ontology annotations (part 2 of 2)
Aspect: molecular function
Evidence codes: IBA biological aspect of ancestor; IDA direct assay; IEA electronic annotation; IGI genetic interaction; IMP mutant phenotype; ISO sequence orthology; ISS sequence or structural similarity; NAS non-traceable author statement

Genes annotated directly, continued:
- Sox10: enables, IDA (has input Dct) PMID:15729346; ISO; IEA
- Cys1: enables, IDA (occurs in kidney collecting duct cell; has input Myc; has input SO:0000167) PMID:24349431
- Nanog: enables, IDA PMID:18467660
- Ctbp2: enables, IDA PMID:23775127
- Smad4: enables, IDA (has input Afp) PMID:15657445; IDA (has input Afp) PMID:18212064
- Klf14: enables, IDA (has input Sphk1) PMID:24759103
- Mlh3: enables, IDA PMID:12091911
- Safb: enables, IDA PMID:19403048
- Ebf2: enables, IDA (occurs in brown adipocyte; has input Prdm16) PMID:23499423; IDA (occurs in brown preadipocyte; has input Prdm16) PMID:23499423
- Prmt6: enables, IDA PMID:22904064
- Prkaa2 (protein kinase, AMP-activated, alpha 2 catalytic subunit): enables, IDA PMID:20647423
- Rnf20: enables, IDA PMID:22252316
- Mitf: enables, IDA (has input Dct) PMID:15729346
- Meis1: enables, IDA (has input Efnb2) PMID:19268698
- Zc3h4: enables, IDA PMID:33767452; IEA
- Asxl2: enables, IDA (occurs in heart) PMID:23046516; IBA
- E2f4: enables, IDA (has input Pck1) PMID:22780989
- Notch1: enables, IDA PMID:15689374
- Hoxd10: enables, IDA (has input Shh) PMID:16672333
- Runx2: enables, IDA PMID:15537544; IDA (has input Bglap) PMID:18487609
- Ttc21b: enables, IDA PMID:22079090
- Fmr1: enables, IDA PMID:24813610
- Mbd2: enables, IDA (has input Ugt8a) PMID:16608912; IDA (has input Lect2) PMID:18644872
- Polr2b: enables, IDA (occurs in liver) PMID:22287103
- Sp3: enables, IDA PMID:15522233
- Wdhd1: enables, IDA PMID:21266480; IBA
- Hdac2: enables, IDA PMID:17392792; IDA PMID:18754010; IEA
- Dlx3: enables, IDA PMID:22351765
- Pitx2: enables, IDA (has input Plod2) PMID:11157981; IDA (has input Wnt11) PMID:17767158
- Nfix: enables, IDA (part of transcription by RNA polymerase II) PMID:23964093; IDA PMID:29452604; IMP PMID:29452604
- Trp53: enables, IDA (has input Afp) PMID:15657445; IDA (has input Afp) PMID:18212064; IDA (has input Eda2r) PMID:20434500; ISO; 1 more
- Fos: enables, IDA (occurs in diaphragm; has input Ankrd2) PMID:20442316
- Ncoa6: enables, IDA PMID:12446761
- Ski: enables, IGI with Six1 (has input Myog) PMID:19008232; IGI with Eya3 (has input Myog) PMID:19008232
- Rnf2: enables, IDA PMID:12183370; IDA (has input Hoxa5) PMID:15741318; IDA (has input Hoxb1) PMID:15741318; IDA (has input Hoxb3) PMID:15741318; 11 more
- Ybx2: enables, IDA PMID:15665108
- Ctcf: enables, IDA (has input Pck1) PMID:22780989; IDA PMID:23804403; IDA PMID:24105743
- Bcl6: enables, IDA (has input Il18) PMID:12817026; IDA (has input Prdm1) PMID:15240705; ISO; IEA
- Nfkb1: enables, IDA (occurs in diaphragm; has input Ankrd2) PMID:20442316; IDA (part of mammary gland involution; occurs in mammary gland; has input Capn1) PMID:22555453; IDA (part of mammary gland involution; occurs in mammary gland; has input Capn2) PMID:22555453; IDA (occurs in myoblast; has input Gsk3b) PMID:24434510; 1 more
- Suv39h2: enables, IDA PMID:11094092
- Nfia: enables, IDA (occurs in cerebellar granule cell) PMID:23407945
- Cdyl: enables, IDA PMID:24144980
- Hnf4a: enables, IDA (has input Pck1) PMID:22780989
- Trim37: enables, IDA PMID:24105743
- Trim28: enables, IBA; IEA; ISO
- Jun (Jun proto-oncogene, AP-1 transcription factor subunit): enables, IDA PMID:20442316; IDA (occurs in diaphragm; has input Ankrd2) PMID:20442316; IDA (has input Sqstm1) PMID:23918802; IDA (has input Map1lc3b) PMID:23918802
- Mef2a: enables, IDA PMID:16407236; IDA PMID:18198354; IDA PMID:21379568; IEA; 1 more
- Meis3: enables, IDA (has input Pdpk1) PMID:21059917
- Cebpa: enables, IDA (has input Pck1) PMID:22780989
- Polr3gl: enables, IDA (occurs in liver) PMID:24107381
- Lmo2 (LIM domain only 2): enables, IDA (has input Runx1) PMID:18184866; IDA (has input Hba-a1) PMID:19011221; IDA (has input Hbb-b1) PMID:19011221
- Chd8: enables, IDA PMID:27602517; IBA; IEA; ISO PMID:22083958
- Trp63: enables, IDA (has input Bmp7) PMID:16524929; IDA (has input Notch1) PMID:16524929; IDA (has input Krt14) PMID:16601749; ISO
- Dppa4: enables, IEA; IBA
- Mcm9: enables, IDA (happens during DNA damage response) PMID:23401855; IEA; ISO
- Acss2: enables, IDA PMID:28562591
- Smad3: enables, IDA PMID:16619037
- Morf4l1: enables, IDA (has input Hba-a1) PMID:15367658
- Arid3c: enables, IDA PMID:21955986
- Hesx1 (homeobox gene expressed in ES cells): enables, IDA (occurs in future neurohypophysis; has input Pou1f1) PMID:16678101
- Bhlhe22: enables, IDA PMID:22284184
- Actl6a: enables, IDA PMID:9845365; IBA
- Eya3: enables, IGI with Six1 PMID:19008232; IGI with Ski PMID:19008232
- Nap1l2: enables, IDA PMID:17591696; IBA
- Cks2: enables, IDA PMID:18625720
- Mnt: enables, IDA PMID:16103876
- Jdp2: enables, IDA (has input Cebpd) PMID:17464331; IDA (has input Cebpb) PMID:17464331
- Stpg4: enables, IDA PMID:23560077; IBA
- Pygo2 (pygopus 2): enables, IDA PMID:23637336
- Ift74: enables, IDA PMID:20545763
- Neurog1: enables, IDA PMID:18007592
- Msgn1: enables, IDA (has input Dll1) PMID:21750544; IDA (has input Lfng) PMID:21750544; IDA (has input Dll3) PMID:21750544; IDA (has input Maml3) PMID:21750544; 2 more
- Smc1a: enables, IDA (occurs in embryonic stem cell; has input Pou5f1) PMID:20720539; IDA (occurs in embryonic stem cell; has input Nanog) PMID:20720539; IDA PMID:22415368; ISS; 2 more
- Adnp: enables, IDA PMID:17222401
- Chd1 (chromodomain helicase DNA binding protein 1): enables, NAS PMID:8460153; IBA
- Parp1: enables, IDA (has input Sdk1) PMID:24449909; ISO
- Sfpq: enables, IDA PMID:19389484
- Ptf1a: enables, IDA (has input Prdm13) PMID:23639443; IDA (occurs in pancreas; has input Nr5a2) PMID:25063451
- Skor2: enables, IDA (has input Slc1a6) PMID:24491816; IDA (has input Pcp2) PMID:24491816; IDA (has input Pcp4) PMID:24491816; IDA (has input Shh) PMID:24491816
- Sarnp: enables, IDA PMID:18480465
- Erg: enables, IDA (has input Snai2) PMID:22932696; IDA (has input Snai1) PMID:22932696; IEA
- Foxn4: enables, IDA PMID:22323600
- Msh6: enables, IDA (occurs in lymphocyte; occurs in spleen) PMID:16618598
- Setdb1: enables, IDA PMID:22079090; ISO
- Hdac7: enables, IDA (has input Mc2r) PMID:16109736
- Kdm8: enables, IDA (has input Cdkn1a) PMID:26334721; ISS; IBA; IEA; 1 more
- Rad51: enables, IDA PMID:24108124; IEA; ISO
- Ctnnb1: enables, IDA (has input Pou3f2) PMID:15024079; IDA (occurs in paneth cell; occurs in small intestine crypt of lieberkuhn; has input Defa1) PMID:15778706; IDA (occurs in paneth cell; occurs in small intestine crypt of lieberkuhn; has input Defa5) PMID:15778706; IDA (occurs in epithelial cell of lung; occurs in lung; has input Bmp4) PMID:15907834; 19 more
- Gli1: enables, IDA (occurs in metanephros; has input Sall1) PMID:16396903; IDA (occurs in metanephros; has input Ccnd1) PMID:16396903; IDA (occurs in metanephros; has input Mycn) PMID:16396903; IDA (occurs in metanephros; has input Pax2) PMID:16396903; 3 more
- Ccnt1: enables, IDA PMID:18662700
- Hells: enables, IDA PMID:15448183
- Zfp57: enables, IDA PMID:30602440; ISO
- Hsf1: enables, IDA (occurs in oocyte) PMID:21690297
- Fli1: enables, IDA PMID:16757682; IEA
- Rest: enables, IDA (has input Syn1) PMID:16684532; IDA (has input Pck1) PMID:22780989
- Trim24: enables, IDA PMID:10318760; IEA; ISO
- Paupar: enables, IDA PMID:24488179
- Glyr1: enables, IDA PMID:29759984; IEA; ISO
- Bmi1: enables, IDA (has input Hoxc13) PMID:16359901; IDA PMID:24105743
- Kdm1a: enables, IDA (occurs in future neurohypophysis; has input Hey1) PMID:17392792; IDA (occurs in future neurohypophysis; has input Ccne1) PMID:17392792; IDA (occurs in future neurohypophysis; has input Pou1f1) PMID:17392792; IDA (occurs in future neurohypophysis; has input Prl) PMID:17392792; 6 more
- Ncoa2: enables, IDA (has input Mc2r) PMID:16109736; IEA
- Dlx1: enables, IDA PMID:14769946
- Tcf7l2: enables, IDA (has input Msx1) PMID:17727834; IGI with Ctnnb1 (has input Sox17) PMID:23824574
- Ttf1: enables, IDA PMID:9049305; IBA
- Ncoa3: enables, IDA (has input Mc2r) PMID:16109736; IEA
- Nkx2-5: enables, IDA (has input Isl1) PMID:19483677; IDA (has input Igfbp5) PMID:19483677; IDA (has input Nppa) PMID:19483677; IDA (has input Pdgfra) PMID:19483677; 3 more
- Gli2: enables, IDA (occurs in metanephros; has input Sall1) PMID:16396903; IDA (occurs in metanephros; has input Ccnd1) PMID:16396903; IDA (occurs in metanephros; has input Mycn) PMID:16396903; IDA (occurs in metanephros; has input Pax2) PMID:16396903; 1 more
- Hdgfl3: enables, NAS PMID:15689505
- Dlx2: enables, IDA PMID:14769946
- Gata4: enables, IDA PMID:21379568
- Tcf3 (transcription factor 3): enables, IDA (occurs in erythroid lineage cell; has input Klf1) PMID:18550854; IDA (occurs in erythroid lineage cell; has input Gypa) PMID:18550854; IDA (has input Hba-a1) PMID:19011221; IDA (has input Hbb-b1) PMID:19011221
- Asf1a: enables, IDA PMID:24105743
- Nudt21: enables, IDA PMID:18032416
- Arid3a: enables, IDA PMID:21955986
- Supt5: enables, IDA PMID:21670248
- Nipbl: enables, IDA (occurs in embryonic stem cell; has input Pou5f1) PMID:20720539; IDA (occurs in embryonic stem cell; has input Nanog) PMID:20720539; IBA
- Zfp445: enables, IDA PMID:30602440
- Mecp2: enables, IDA PMID:15608638; IDA PMID:18334558; IBA; ISO
- Fosl2: enables, IDA PMID:25547114
- Msl1: contributes to, IBA
- Sox15: enables, IDA (has input Hrc) PMID:15863505
- Myod1: enables, IDA PMID:16245309; IDA (has input Myog) PMID:18676376; IDA PMID:24301466
- Pax6: enables, IDA PMID:19146846; IDA (occurs in neural stem cell; has input Tle1) PMID:23637604; IDA (occurs in neural stem cell; has input Eomes) PMID:23637604; IDA (occurs in neural stem cell; has input Cyp17a1) PMID:23637604; 1 more
- Kmt2a: enables, IDA (has input Cdkn1b) PMID:15640349; IDA (has input Cdkn2c) PMID:15640349
- Kat2a: enables, IDA (has input Mc2r) PMID:16109736; IDA PMID:23637336; ISO
- Exo1: enables, IDA PMID:14716311
- Zfp354b: enables, IDA PMID:24105743
- Arid5a: enables, IDA PMID:21346191
- Prop1 (paired like homeodomain factor 1): enables, IDA PMID:16678101
- Onecut1: enables, IDA (has input Pck1) PMID:22780989
- Nfatc3: enables, IDA (has input Sftpb) PMID:16998587; IDA (has input Myog) PMID:18676376; IDA (occurs in osteoblast; has input Tnfsf11) PMID:21514407; IDA (occurs in myoblast; has input Myh3) PMID:24301466

Genes annotated directly: enables, IEA; ISO (16):
- Shmt2 (serine hydroxymethyltransferase 2 (mitochondrial))
- Mcm8 (minichromosome maintenance 8 homologous recombination repair factor)
- Top1 (topoisomerase (DNA) I)
- Gmnn (geminin)
- Rcc1 (regulator of chromosome condensation 1)
- Mphosph8 (M-phase phosphoprotein 8)
- Msh2 (mutS homolog 2)
- Nucks1 (nuclear casein kinase and cyclin-dependent kinase substrate 1)
- Gper1 (G protein-coupled estrogen receptor 1)
- Cdt1
- Rara (retinoic acid receptor, alpha)
- Top2b (topoisomerase (DNA) II beta)
- Fus (fused in sarcoma)
- Pole (polymerase (DNA directed), epsilon)
- Aptx (aprataxin)
- Orc1 (origin recognition complex, subunit 1)

Genes annotated directly: enables, ISO; IEA (11):
- Camta2 (calmodulin binding transcription activator 2)
- Hes1 (hes family bHLH transcription factor 1)
- Top2a (topoisomerase (DNA) II alpha)
- Csnk2b (casein kinase 2, beta polypeptide)
- Smarcd3
- Ar (androgen receptor)
- Smarcd1
- Nkx6-1 (NK6 homeobox 1)
- Dnmt3a (DNA methyltransferase 3A)
- Kdm6b (KDM1 lysine (K)-specific demethylase 6B)
- Elk1 (ETS transcription factor ELK1)

Genes annotated directly: enables, ISO (33):
- Akap8 (A kinase anchor protein 8)
- Apbb1 (amyloid beta precursor protein binding family B member 1)
- App (amyloid beta precursor protein)
- Auts2 (autism susceptibility candidate 2)
- Brca1 (breast cancer 1, early onset)
- Brip1 (BRCA1 interacting protein C-terminal helicase 1)
- Coq7 (demethyl-Q 7)
- Crtc2 (CREB regulated transcription coactivator 2)
- Dnmt3b (DNA methyltransferase 3B)
- Gm7324 (predicted gene 7324)
- Gtf2h1 (general transcription factor II H, polypeptide 1)
- Hdac5 (histone deacetylase 5)
- Hdac8 (histone deacetylase 8)
- Hes5 (hes family bHLH transcription factor 5)
- Hnrnpd (heterogeneous nuclear ribonucleoprotein D)
- Kdm4c (lysine (K)-specific demethylase 4C)
- Mbd1 (methyl-CpG binding domain protein 1)
- Morc2b (microrchidia 2B)
- Noc2l (NOC2 like nucleolar associated transcriptional repressor)
- Nr3c1 (nuclear receptor subfamily 3, group C, member 1)
- Nup153 (nucleoporin 153)
- Parg (poly (ADP-ribose) glycohydrolase)
- Ppargc1a (peroxisome proliferative activated receptor, gamma, coactivator 1 alpha)
- Rbmx (RNA binding motif protein, X chromosome)
- Setd7 (SET domain containing (lysine methyltransferase) 7)
- Srebf2 (sterol regulatory element binding factor 2)
- Tfap2b (transcription factor AP-2 beta)
- Trrap (transformation/transcription domain-associated protein)
- Uty (ubiquitously transcribed tetratricopeptide repeat containing, Y-linked)
- Wrn (Werner syndrome RecQ like helicase)
- Zfp110 (zinc finger protein 110)
- Zfp143 (zinc finger protein 143)
- Zfp369 (zinc finger protein 369)

Genes annotated directly: enables, ISS; IEA; ISO (41):
- Bap1 (Brca1 associated protein 1)
- Ddx1 (DEAD box helicase 1)
- Dhx30 (DExH-box helicase 30)
- Dnajc2 (DnaJ heat shock protein family (Hsp40) member C2)
- Egfr (epidermal growth factor receptor)
- Elk4 (ETS transcription factor ELK4)
- Ercc6 (excision repair cross-complementing rodent repair deficiency, complementation group 6)
- Fancm (Fanconi anemia, complementation group M)
- Grwd1 (glutamate-rich WD repeat containing 1)
- Hnrnpu (heterogeneous nuclear ribonucleoprotein U)
- Hpf1 (histone PARylation factor 1)
- Ikzf5 (IKAROS family zinc finger 5)
- Kmt5c (lysine methyltransferase 5C)
- Mapk15 (mitogen-activated protein kinase 15)
- Mcm3ap (minichromosome maintenance complex component 3 associated protein)
- Mllt10 (myeloid/lymphoid or mixed-lineage leukemia; translocated to, 10)
- Nfat5 (nuclear factor of activated T cells 5)
- Parp2 (poly (ADP-ribose) polymerase family, member 2)
- Pclaf (PCNA clamp associated factor)
- Pcna (proliferating cell nuclear antigen)
- Pelp1 (proline, glutamic acid and leucine rich protein 1)
- Phf8 (PHD finger protein 8)
- Pkn1 (protein kinase N1)
- Pold1 (polymerase (DNA directed), delta 1, catalytic subunit)
- Polq (polymerase (DNA directed), theta)
- Polr1a (polymerase (RNA) I polypeptide A)
- Prkcb (protein kinase C, beta)
- Rnf168 (ring finger protein 168)
- Rnf8 (ring finger protein 8)
- Sirt2 (sirtuin 2)
- Sirt7 (sirtuin 7)
- Smad6 (SMAD family member 6)
- Sox9 (SRY (sex determining region Y)-box 9)
- Tdrd3 (tudor domain containing 3)
- Tfam (transcription factor A, mitochondrial)
- Tox3 (TOX high mobility group box family member 3)
- Ube2t (ubiquitin-conjugating enzyme E2T)
- Upf1 (UPF1 RNA helicase and ATPase)
- Usp51 (ubiquitin specific protease 51)
- Uxt (ubiquitously expressed prefoldin like chaperone)
- Zc3h12a (zinc finger CCCH type containing 12A)

Genes annotated directly: enables, ISS; ISO (15):
Ankrd17, Bcas3, Creb3, Ddx11, Hcfc1, Kmt5b, Morc2a, Obi1, Polg, Ssbp1, Stat5b, Tpr, Tshz3, Ubtf, Zkscan3

Genes annotated directly: enables, IBA (55):
Chd6, Nap1l4, Taf2, Scmh1, Noc3l, Asxl3, Tspyl5, Stag3, Npm3, Phc3, Rad21, Atad2b, Tada2a, Actl6b, Samd11, Tspyl1, Atxn1l, Tspyl2, Atad2, Samd7, Phf19, Smarca5, L3mbtl4, Ncaph2, Chd2,
Kat7, Cbx8, Cdc45, Chd4, Rad21l, Hmgn2, Asxl1, Phc2, Scml4, Gm20379, Nap1l3, Smarcad1, Npm1, Rec8, Scml2, Phf10, Mbtd1, Sfmbt2, Chd7, Cbx3, Mtf2, Tspyl4, L3mbtl2, Cbx6, Atrn,
Sfmbt1, Kat6b, Chd3, Nap1l1, Cbx1

Genes annotated directly: enables, ISS; IBA; IEA; ISO (14):
- Actrt1 (actin-related protein T1)
- Aire (autoimmune regulator)
- Cenps (centromere protein S)
- Faap24 (Fanconi anemia core complex associated protein 24)
- Lrwd1 (leucine-rich repeats and WD repeat domain containing 1)
- Mbd6 (methyl-CpG binding domain protein 6)
- Mllt3 (myeloid/lymphoid or mixed-lineage leukemia; translocated to, 3)
- Mrnip (MRN complex interacting protein)
- Phf13 (PHD finger protein 13)
- Primpol (primase and polymerase (DNA-directed))
- Pwwp2a (PWWP domain containing 2A)
- Ticrr (TOPBP1-interacting checkpoint and replication regulator)
- Uri1 (URI1, prefoldin-like chaperone)
- Wac (WW domain containing adaptor with coiled-coil)

Genes annotated directly: enables, IBA; ISO (5):
- Chd5 (chromodomain helicase DNA binding protein 5)
- Ezh1 (enhancer of zeste 1 polycomb repressive complex 2 subunit)
- Phf1 (PHD finger protein 1)
- Set (SET nuclear proto-oncogene)
- Smarca2

Genes annotated directly: enables, IEA (10):
- Nkapl (NFKB activating protein-like)
- Mta1 (metastasis associated 1)
- Cenpb (centromere protein B)
- Tnrc18 (trinucleotide repeat containing 18)
- Rere (arginine glutamic acid dipeptide (RE) repeats)
- Mta2 (metastasis-associated gene family, member 2)
- Mta3 (metastasis associated 3)
- Ash1l (ASH1 like histone lysine methyltransferase)
- Bahcc1 (BAH domain and coiled-coil containing 1)
- Kat8 (K(lysine) acetyltransferase 8)

Genes annotated directly: enables, ISS; IBA; ISO (5):
L3mbtl3 Samd1 L3mbtl1 Pola1 Mbd5

Shown not to apply (1):
- Hdgfl2 : enables, IDA PMID:22212508

Further genes annotated to more specific terms (131):
Ruvbl2, Gtf2b, Ercc4, Hira, Pcgf1, Actn4, Nr1h2, Stat3, Rxrb, Atf4, Foxo3, H1f0, Rbl2, Esr2, Sirt1, Lhx3, Hm629797, Neurog3, Fosl1, Ehmt2, Foxo1, Tox, Ahdc1, Macroh2a2, Stat5a,
Rbl1, Wbp2, Lemd2, Wbp2nl, Ndn, Rnf169, Zfp609, Sbno1, Supt6, Gadd45a, Msl3, Chd1l, Hmga2, Zic3, Irf3, Dnttip1, Hsf3, Sbno2, Mybl1, Ahr, Apex1, Vrk1, Per1, Usp3, Dhx9,
Trp73, H1f9, Thra, Rxra, Foxc1, Taf5, Zic1, Kdm6a, Vax2, Zfp683, Nrl, Lemd3, Hnf1b, Prdm14, Foxc2, Clock, Taf1, Atoh1, Actr6, Grhl3, Klf4, H1f1, Foxo4, Gtf2f1, Runx1,
Myog, H1f2, Nup98, Pole3, Kdm3b, Tox4, Xbp1, Ogt, Cfdp1, Stat1, Pcbp2, Pwp1, H1f4, Nr1h3, Polr2a, Tox2, Tbr1, Vax1, H1f8, Grhl1, H1f5, Cfh, Ercc3, Wdr13, Jmjd1c,
H1f3, Ikzf3, Arid1a, H1f10, Msl2, Hp1bp3, Ddx17, Zic2, Insm1, Trim33, Prdm1, H1f6, Msl3l2, Ddx5, Supt16, Mpo, Kdm4d, Sap30l, Egr1, Zfp750, Prdm15, Hr, Rnf4, Taf10, Morf4l2,
H2az1, Ercc1, Mllt6, Arid1b, Pwwp3a, Cabin1

GO term: chromatin binding
Binding to chromatin, the network of fibers of DNA, protein, and sometimes RNA, that make up the chromosomes of the eukaryotic nucleus during interphase.
Identifier: GO:0003682
Parent terms: is a binding
Child terms with annotated genes: chromatin DNA binding (115); nucleosome binding (56); promoter-specific chromatin binding (97)
